Organism: Homo sapiens
Source: MSigDB 2026.2.Hs, Human Phenotype Ontology

Members (13):
NPRL2, GAL, MICAL1, NPRL3, KCNQ3, RELN, SCN3A, KCNQ2, DEPDC5, LGI1, SCN2A, PRRT2, SCN8A

Set: HP_EXPERIENTIAL_EPILEPTIC_AURA
Experiential epileptic aura. Affective, mnemonic or composite perceptual auras with subjective qualities similar to those experienced in life but are recognized by the subject as occurring outside of actual context. [https://orcid.org/0000-0002-0736-9199]
Exact source: HP:0012002
